# autophagosome membrane (GO:0000421)

Organism: Caenorhabditis elegans
Source: WormEnrichr library GO Cellular Component AutoRIF Predicted zscore
Set type: genes predicted for the term from their co-expression with genes already linked to it

Genes (200):
lin-14 cbp-1 egl-30 spc-1 hda-4 lgg-2 ndrr-2 epg-7 hlh-30 F53C3.6 pef-1 F38B7.3 ptp-3 unc-70 unc-2 cam-1 skr-19 C46H11.10 jmjd-3.1 M03C11.1 ain-2 alr-1 pac-1 pmk-2 sup-12
mig-38 baz-2 nhr-49 sma-9 magi-1 C35E7.4 C17H11.6 lit-1 sup-37 skr-21 dip-2 shn-1 afd-1 pqn-53 syd-1 F58D5.5 toca-1 plx-2 nog-1 bug-1 ags-3 ncx-3 gpcp-1 hpk-1 sup-26
T28B8.1 fmil-1 Y43F8C.3 unc-16 lron-11 K10C3.4 dsh-1 bet-2 nhr-25 Y54G2A.26 ZC443.3 gpb-1 R05G6.10 rho-1 vhp-1 mab-20 vab-15 zag-1 K09F5.6 unc-84 atf-7 nhr-32 memo-1 vab-3 wnk-1
arrd-4 Y54G2A.11 F26F12.3 chd-7 ckr-2 epn-1 nhl-3 F33G12.6 pkn-1 sax-3 F10E7.9 frm-7 olrn-1 cnt-2 tpa-1 madd-2 ceh-20 rpi-2 attf-4 fbxl-1 lin-17 aat-3 F18C5.10 rei-2 nrx-1
F53C3.5 nhr-88 F57G12.1 myrf-2 hif-1 F54C8.6 tol-1 scd-1 mec-8 toe-4 aex-3 fbxa-24 W06H8.6 mef-2 unc-14 nhr-46 ldb-1 din-1 ten-1 snx-27 ttx-1 nhr-1 cpt-1 sqst-1 unc-103
sek-1 dpy-27 B0228.6 zfp-1 mml-1 M02E1.1 nosr-1 unc-108 W03G11.4 nhr-20 siah-1 inso-1 Y44A6C.1 daf-19 nlr-1 coh-1 lin-28 C24A8.6 atg-2 C14A11.2 fkh-7 lrch-1 dct-1 C05E11.3 ced-11
rgs-6 F20C5.6 pxd-1 tam-1 unc-73 lin-59 gei-4 egl-27 ptp-1 dpy-21 nhr-4 C18B12.4 nsy-1 mnk-1 lin-66 T28B11.1 Y97E10AR.1 R04E5.8 epc-1 C16H3.3 ogt-1 nurf-1 mbk-2 grk-1 cdc-14
unc-44 kpc-1 ipla-2 C29H12.6 ncam-1 sdn-1 dlg-1 ksr-1 daf-3 rig-1 miz-1 M163.1 mfb-1 daf-5 let-526 mig-10 cls-3 daf-1 coel-1 sea-2 ddr-2 F57A8.1 Y39G10AR.11 soem-1 ttyh-1
